# MPP2

Organism: Homo sapiens
Source: miEAA, NPInter mature

microRNAs (3):
hsa-miR-1229-3p, hsa-miR-615-3p, hsa-miR-652-3p
